Disease: spondylometaphyseal dysplasia Sedaghatian type
Species: Danio rerio
Database: Alliance of Genome Resources disease annotations
Description: A spondylometaphyseal dysplasia characterized by neonatal lethality, severe metaphyseal chondrodysplasia with mild limb shortening, platyspondyly, delayed epiphyseal ossification, irregular iliac crests, pulmonary hemorrhage, severe hypotonia and cardiorespiratory problems that has material basis in homozygous or compound heterozygous mutation in the GPX4 gene on chromosome 19p13.3.
Identifier: DOID:0112298
Synonyms: Lethal Metaphyseal Dysplasia; Metaphyseal Chondrodysplasia, Congenital Lethal; Sedaghatian Chondrodysplasia; SMDS
Parent terms: is a autosomal recessive disease; is a spondylometaphyseal dysplasia
Evidence codes: IEA electronic annotation

Associated genes (2):
- gpx4a (glutathione peroxidase 4a): implicated via orthology, IEA based on GPX4 (Hsa)
- gpx4b (glutathione peroxidase 4b): implicated via orthology, IEA based on GPX4 (Hsa)
